Relations of Homo sapiens OGFOD3 in MSigDB transcription factor motif sets, through Pathway Commons

OGFOD3 has its expression controlled by GTF2A1; GTF2A2.